L-amino acid transport
Caenorhabditis elegans, Gene Ontology annotations

The directed movement of L-enantiomer amino acids into, out of or within a cell, or between cells, by means of some agent such as a transporter or pore.

Identifier: GO:0015807
Parent terms: is a amino acid transport; is a carboxylic acid transport; is a nitrogen compound transport
Child terms with annotated genes: L-cystine transport (1); L-cysteine transport (1); L-glutamate import (12); L-lysine transport (2); L-alpha-amino acid transmembrane transport (39)
Aspect: biological process
Evidence codes: IMP mutant phenotype; ISS sequence or structural similarity; NAS non-traceable author statement

Genes annotated directly (4):
- slc-36.4 (Amino acid transporter transmembrane domain-containing protein): involved in, ISS
- aat-6 (Amino acid transporter protein 6): involved in, NAS PMID:30560135
- pept-1 (Peptide transporter family 1): involved in, IMP PMID:30560135
- nrfl-1 (Na(+)/H(+) exchange regulatory cofactor-like protein nrfl-1): involved in, NAS PMID:30560135

Complexes and other annotated entities (1):
- nrfl-1-aat-6 complex: involved in, NAS PMID:30560135

Further genes annotated to more specific terms (37):
glt-1, glt-4, glt-6, skat-1, glt-7, eat-4, snf-12, aat-2, F23F1.6, K02F3.2, snf-1, slc-36.3, atgp-2, F13H10.3, Y51F10.4, laat-1, snf-6, aat-7, slc-36.5, slc-25A18.2, glt-3, slc-36.2, slc-36.1, T10F2.2, ctns-1,
mfsd-12, aat-1, aat-9, glt-5, aat-8, slc-25A29, aat-5, slc-25A18.1, aat-4, vglu-2, aat-3, vglu-3
